# MOLYBDENUM

Organism: Homo sapiens
Source: DSigDB
Evidence: text mining of abstracts

Genes named with it (16):
- AOX1 (aldehyde oxidase 1): PMID 20421447, 20884446, 24330104, 20861021, 20095789, 21296217
- ATP8A2 (ATPase phospholipid transporting 8A2): PMID 23086957, 20219465, 24392967, 23539623, 20851900, 22370186
- BTAF1 (B-TFIID TATA-box binding protein associated factor 1): PMID 22876191, 22807689, 21815974, 21464289, 21131548
- CXCR1 (C-X-C motif chemokine receptor 1): PMID 21699192, 22936347, 23578340, 22074340, 24615820, 21487574
- CYB5A (cytochrome b5 type A): PMID 23703616, 23703616, 22798713, 24500710, 24423752
- CYCS (cytochrome c, somatic): PMID 21072368, 20063894, 20498375, 22404107, 23779234
- CYLD (CYLD lysine 63 deubiquitinase): PMID 22512197, 22097575, 22374620, 20653894, 22925737, 20938849
- GPX1 (glutathione peroxidase 1): PMID 23651332, 24159298, 22945798, 22407467, 20571963
- HSD17B6 (hydroxysteroid 17-beta dehydrogenase 6): PMID 21190336, 21075928, 21960345, 24204321, 20562313, 20498375
- MTARC1 (mitochondrial amidoxime reducing component 1): PMID 23086957, 22924387, 23703616, 21942410, 24423752
- NDUFA5 (NADH:ubiquinone oxidoreductase subunit A5): PMID 24724104, 23379481, 20861021, 22924387, 20690630, 22404107
- OPRM1 (opioid receptor mu 1): PMID 23160484, 23310928, 21170563, 24492481, 24498065, 21761899
- SLC7A1 (solute carrier family 7 member 1): PMID 22419548, 23432926, 21277181, 20571963, 24301928, 24036534
- SUOX (sulfite oxidase): PMID 22229742, 21190336, 22057690, 21894921, 24387640, 23310928
- TAS2R62P (taste 2 receptor member 62, pseudogene): PMID 24498153, 24979205, 23539622, 20690630, 22404107
- XDH (xanthine dehydrogenase): PMID 23214947, 24498153, 24498153, 24498153, 24979205, 24979205
